Phenotype: abnormal vitamin C level
Species: Mus musculus
Database: Mouse Genome Informatics, Mammalian Phenotype annotations of single-gene genotypes
Description: any anomaly in the concentration of L-ascorbic acid (vitamin C), which is a common co-factor and has anti-oxidant activities in many species
Identifier: MP:0011229
Synonyms: abnormal ascorbate level; abnormal ascorbic acid level; abnormal L-ascorbic acid level
Parent terms: is a abnormal vitamin level

Genes whose perturbation gives this phenotype (7):
- Aldh1l2 (aldehyde dehydrogenase 1 family, member L2): Aldh1l2<tm2e(KOMP)Wtsi>/Aldh1l2<tm2e(KOMP)Wtsi> PMID:33168096
- Rgn (regucalcin): Rgn<tm1Aish>/Rgn<tm1Aish> PMID:22155581; Rgn<tm1Aish>/Y PMID:16585534; Rgn<tm1Aish>/Y PMID:19733551
- Akr1a1 (aldo-keto reductase family 1, member A1): Akr1a1<Gt(OST222400)Lex>/Akr1a1<Gt(OST222400)Lex> PMID:20410296; Akr1a1<tm1Maka>/Akr1a1<tm1Maka> PMID:22820017
- Slc23a1 (solute carrier family 23 (nucleobase transporters), member 1): Slc23a1<tm1Mlev>/Slc23a1<tm1Mlev> PMID:20200446
- Slc23a2 (solute carrier family 23 (nucleobase transporters), member 2): Slc23a2<tm1Nbm>/Slc23a2<tm1Nbm> PMID:11984597
- Gulo (gulonolactone (L-) oxidase): Gulo<tm1Mae>/Gulo<tm1Mae> PMID:10639167; Gulo<tm1Mae>/Gulo<tm1Mae> PMID:20410296
- Akr1b1 (aldo-keto reductase family 1 member B): Akr1b1<tm1.1Kgab>/Akr1b1<tm1.1Kgab> PMID:20410296
